# PBRM1 (polybromo 1)

Organism: Homo sapiens
Source: TransmiR v3, ChIP-seq

Level 1: binding at a predicted promoter (176):
hsa-mir-4514, hsa-mir-9-3, hsa-mir-4678, hsa-mir-4520-2, hsa-mir-9903, hsa-mir-5692c-2, hsa-mir-4737, hsa-mir-4530, hsa-mir-6842, hsa-mir-6773, hsa-mir-6132, hsa-mir-3124, hsa-mir-4667, hsa-mir-4508, hsa-mir-5047, hsa-mir-1538, hsa-mir-125b-2, hsa-mir-4638, hsa-mir-6740, hsa-mir-200c, hsa-mir-5194, hsa-mir-10396a, hsa-mir-10397, hsa-mir-4683, hsa-mir-6836,
hsa-mir-9851, hsa-mir-1227, hsa-mir-1180, hsa-mir-4746, hsa-mir-191, hsa-mir-6077, hsa-mir-1271, hsa-mir-3064, hsa-mir-1843, hsa-mir-4728, hsa-mir-5684, hsa-mir-7844, hsa-mir-486-1, hsa-mir-548f-3, hsa-mir-935, hsa-mir-3677, hsa-mir-3192, hsa-mir-429, hsa-mir-12122, hsa-mir-132, hsa-mir-219a-1, hsa-mir-301b, hsa-mir-4668, hsa-mir-24-1, hsa-mir-1182,
hsa-mir-8065, hsa-mir-3150a, hsa-mir-3143, hsa-mir-548ac, hsa-mir-6501, hsa-mir-4263, hsa-mir-1272, hsa-mir-4422, hsa-mir-33b, hsa-mir-5087, hsa-mir-10401, hsa-mir-7-3, hsa-mir-1184-1, hsa-mir-1825, hsa-mir-422a, hsa-let-7a-1, hsa-mir-3202-1, hsa-mir-320e, hsa-mir-3648-1, hsa-let-7d, hsa-mir-4677, hsa-mir-8078, hsa-mir-3919, hsa-mir-1234, hsa-mir-548c,
hsa-mir-4750, hsa-mir-30e, hsa-mir-12130, hsa-mir-612, hsa-mir-651, hsa-mir-25, hsa-mir-4755, hsa-mir-197, hsa-mir-7706, hsa-mir-4680, hsa-mir-4753, hsa-mir-7973-2, hsa-mir-99a, hsa-mir-425, hsa-mir-5704, hsa-mir-5787, hsa-mir-5696, hsa-mir-3185, hsa-mir-6810, hsa-mir-6789, hsa-mir-93, hsa-mir-6800, hsa-mir-4660, hsa-mir-4999, hsa-mir-940,
hsa-mir-7703, hsa-mir-4642, hsa-mir-6833, hsa-mir-6859-2, hsa-mir-6886, hsa-mir-620, hsa-mir-1208, hsa-mir-3180-3, hsa-mir-3648-2, hsa-mir-3928, hsa-mir-1301, hsa-mir-12119, hsa-mir-8075, hsa-mir-1183, hsa-mir-6081, hsa-mir-342, hsa-mir-130b, hsa-mir-12133, hsa-mir-3940, hsa-mir-4465, hsa-let-7c, hsa-mir-548j, hsa-mir-6777, hsa-mir-2861, hsa-mir-30c-1,
hsa-mir-200a, hsa-mir-3609, hsa-mir-1296, hsa-mir-3913-1, hsa-mir-3960, hsa-mir-6529, hsa-mir-4716, hsa-mir-6724-3, hsa-mir-4697, hsa-mir-1302-2, hsa-mir-8076, hsa-mir-6724-1, hsa-mir-23b, hsa-mir-21, hsa-mir-6796, hsa-mir-196a-1, hsa-mir-6515, hsa-mir-5703, hsa-mir-2682, hsa-mir-4690, hsa-mir-1302-3, hsa-mir-4442, hsa-mir-10523, hsa-mir-10396b, hsa-mir-3188,
hsa-let-7f-1, hsa-mir-10394, hsa-mir-200b, hsa-mir-106b, hsa-mir-1302-10, hsa-mir-212, hsa-mir-744, hsa-mir-141, hsa-mir-3913-2, hsa-mir-6724-4, hsa-mir-4503, hsa-mir-661, hsa-mir-128-1, hsa-let-7i, hsa-mir-765, hsa-mir-1226, hsa-mir-6770-3, hsa-mir-340, hsa-mir-4754, hsa-mir-190a, hsa-mir-6764, hsa-mir-6724-2, hsa-mir-4794, hsa-mir-12136, hsa-mir-3662,
hsa-mir-27b

Level 2: binding at a promoter supported by high-throughput data (267):
hsa-mir-103a-1, hsa-mir-103a-2, hsa-mir-1181, hsa-mir-1236, hsa-mir-1248, hsa-mir-1253, hsa-mir-1256, hsa-mir-1268b, hsa-mir-1278, hsa-mir-1281, hsa-mir-1285-1, hsa-mir-1288, hsa-mir-1302-11, hsa-mir-1302-4, hsa-mir-1303, hsa-mir-1304, hsa-mir-1306, hsa-mir-1307, hsa-mir-140, hsa-mir-147b, hsa-mir-149, hsa-mir-1539, hsa-mir-186, hsa-mir-1914, hsa-mir-199a-2,
hsa-mir-2110, hsa-mir-214, hsa-mir-2277, hsa-mir-2278, hsa-mir-26b, hsa-mir-2909, hsa-mir-296, hsa-mir-298, hsa-mir-301a, hsa-mir-30b, hsa-mir-30d, hsa-mir-3115, hsa-mir-3121, hsa-mir-3122, hsa-mir-3126, hsa-mir-3129, hsa-mir-3136, hsa-mir-3138, hsa-mir-3140, hsa-mir-3146, hsa-mir-3153, hsa-mir-3157, hsa-mir-3158-1, hsa-mir-3165, hsa-mir-3176,
hsa-mir-3177, hsa-mir-3181, hsa-mir-320a, hsa-mir-320b-2, hsa-mir-324, hsa-mir-3605, hsa-mir-3607, hsa-mir-361, hsa-mir-3610, hsa-mir-3618, hsa-mir-3652, hsa-mir-3653, hsa-mir-3654, hsa-mir-3655, hsa-mir-3656, hsa-mir-378d-2, hsa-mir-3912, hsa-mir-3941, hsa-mir-3942, hsa-mir-4258, hsa-mir-4295, hsa-mir-4315-1, hsa-mir-4315-2, hsa-mir-4326, hsa-mir-4434,
hsa-mir-4435-1, hsa-mir-4438, hsa-mir-4444-1, hsa-mir-4448, hsa-mir-4449, hsa-mir-4453, hsa-mir-4458, hsa-mir-4467, hsa-mir-4482, hsa-mir-4498, hsa-mir-4512, hsa-mir-4515, hsa-mir-4517, hsa-mir-4523, hsa-mir-454, hsa-mir-4644, hsa-mir-4647, hsa-mir-4657, hsa-mir-4658, hsa-mir-4663, hsa-mir-4664, hsa-mir-4676, hsa-mir-4691, hsa-mir-4701, hsa-mir-4707,
hsa-mir-4709, hsa-mir-4721, hsa-mir-4723, hsa-mir-4727, hsa-mir-4730, hsa-mir-4742, hsa-mir-4748, hsa-mir-4762, hsa-mir-4766, hsa-mir-4774, hsa-mir-4777, hsa-mir-4779, hsa-mir-4781, hsa-mir-4782, hsa-mir-4799, hsa-mir-4804, hsa-mir-484, hsa-mir-5000, hsa-mir-5001, hsa-mir-5006, hsa-mir-5009, hsa-mir-5089, hsa-mir-5090, hsa-mir-5091, hsa-mir-5094,
hsa-mir-544b, hsa-mir-548al, hsa-mir-548ar, hsa-mir-548aw, hsa-mir-548e, hsa-mir-548n, hsa-mir-548o-2, hsa-mir-548u, hsa-mir-550a-1, hsa-mir-550a-2, hsa-mir-553, hsa-mir-558, hsa-mir-5583-2, hsa-mir-5585, hsa-mir-5587, hsa-mir-562, hsa-mir-5697, hsa-mir-571, hsa-mir-576, hsa-mir-580, hsa-mir-586, hsa-mir-588, hsa-mir-589, hsa-mir-591, hsa-mir-593,
hsa-mir-597, hsa-mir-598, hsa-mir-607, hsa-mir-6070, hsa-mir-611, hsa-mir-6133, hsa-mir-621, hsa-mir-623, hsa-mir-625, hsa-mir-627, hsa-mir-628, hsa-mir-632, hsa-mir-636, hsa-mir-637, hsa-mir-638, hsa-mir-640, hsa-mir-641, hsa-mir-647, hsa-mir-6505, hsa-mir-6506, hsa-mir-6512, hsa-mir-6516, hsa-mir-658, hsa-mir-659, hsa-mir-664a,
hsa-mir-671, hsa-mir-6721, hsa-mir-6723, hsa-mir-6727, hsa-mir-6728, hsa-mir-6733, hsa-mir-6735, hsa-mir-6741, hsa-mir-6742, hsa-mir-6743, hsa-mir-6748, hsa-mir-6751, hsa-mir-6752, hsa-mir-6758, hsa-mir-6759, hsa-mir-6763, hsa-mir-6767, hsa-mir-6768, hsa-mir-6775, hsa-mir-6780a, hsa-mir-6781, hsa-mir-6783, hsa-mir-6786, hsa-mir-6790, hsa-mir-6791,
hsa-mir-6793, hsa-mir-6794, hsa-mir-6797, hsa-mir-6798, hsa-mir-6799, hsa-mir-6801, hsa-mir-6805, hsa-mir-6806, hsa-mir-6807, hsa-mir-6812, hsa-mir-6816, hsa-mir-6819, hsa-mir-6827, hsa-mir-6831, hsa-mir-6834, hsa-mir-6837, hsa-mir-6838, hsa-mir-6839, hsa-mir-6840, hsa-mir-6843, hsa-mir-6844, hsa-mir-6847, hsa-mir-6849, hsa-mir-6850, hsa-mir-6851,
hsa-mir-6852, hsa-mir-6853, hsa-mir-6854, hsa-mir-6855, hsa-mir-6856, hsa-mir-6859-1, hsa-mir-6859-3, hsa-mir-6862-1, hsa-mir-6862-2, hsa-mir-6868, hsa-mir-6869, hsa-mir-6873, hsa-mir-6874, hsa-mir-6875, hsa-mir-6877, hsa-mir-6878, hsa-mir-6882, hsa-mir-6885, hsa-mir-6889, hsa-mir-6890, hsa-mir-6892, hsa-mir-7107, hsa-mir-7108, hsa-mir-7113, hsa-mir-7161,
hsa-mir-761, hsa-mir-762, hsa-mir-769, hsa-mir-7851, hsa-mir-7974, hsa-mir-8072, hsa-mir-8077, hsa-mir-877, hsa-mir-922, hsa-mir-924, hsa-mir-937, hsa-mir-939, hsa-mir-941-1, hsa-mir-941-2, hsa-mir-941-3, hsa-mir-941-4, hsa-mir-941-5
